Organism: Mus musculus
Source: miEAA, GO Annotations indirect mature

microRNAs (2):
mmu-miR-17-5p mmu-miR-541-5p

microRNA set: poly-ADP-D-ribose binding (GO:0072572)
